WP_PPAR_ALPHA_PATHWAY
Homo sapiens, MSigDB 2026.2.Hs, WikiPathways

PPAR alpha pathway

Exact source: WP2878

Members (26):
- APOA2 (apolipoprotein A2)
- CCND1 (cyclin D1)
- APOC3 (apolipoprotein C3)
- MYC (MYC proto-oncogene, bHLH transcription factor)
- PPARA (peroxisome proliferator activated receptor alpha)
- UGT1A9 (UDP glucuronosyltransferase family 1 member A9)
- DBI (diazepam binding inhibitor, acyl-CoA binding protein)
- CYP8B1 (cytochrome P450 family 8 subfamily B member 1)
- CDK1 (cyclin dependent kinase 1)
- ACADM (acyl-CoA dehydrogenase medium chain)
- KLK15 (kallikrein related peptidase 15)
- CPT2 (carnitine palmitoyltransferase 2)
- RXRA (retinoid X receptor alpha)
- APOA1 (apolipoprotein A1)
- EHHADH (enoyl-CoA hydratase and 3-hydroxyacyl CoA dehydrogenase)
- PLTP (phospholipid transfer protein)
- CYP7A1 (cytochrome P450 family 7 subfamily A member 1)
- CYP4A11 (cytochrome P450 family 4 subfamily A member 11)
- FABP1 (fatty acid binding protein 1)
- CDK4 (cyclin dependent kinase 4)
- SCP2 (sterol carrier protein 2)
- APOA5 (apolipoprotein A5)
- NR1H3 (nuclear receptor subfamily 1 group H member 3)
- ACAA1 (acetyl-CoA acyltransferase 1)
- CPT1A (carnitine palmitoyltransferase 1A)
- SLC27A1 (solute carrier family 27 member 1)
